microRNA set: putrescine transmembrane transporter activity (GO:0015489)
Species: Homo sapiens
Database: miEAA, GO Annotations indirect mature

microRNAs (60):
- hsa-miR-1275
- hsa-miR-1307-3p
- hsa-miR-1343-5p
- hsa-miR-149-3p
- hsa-miR-181d-3p
- hsa-miR-1908-5p
- hsa-miR-212-5p
- hsa-miR-3144-5p
- hsa-miR-3189-3p
- hsa-miR-326
- hsa-miR-330-5p
- hsa-miR-335-5p
- hsa-miR-3616-3p
- hsa-miR-3941
- hsa-miR-3960
- hsa-miR-4275
- hsa-miR-4300
- hsa-miR-4467
- hsa-miR-4525
- hsa-miR-4655-5p
- hsa-miR-466
- hsa-miR-4665-5p
- hsa-miR-4667-5p
- hsa-miR-4672
- hsa-miR-4680-5p
- hsa-miR-4687-5p
- hsa-miR-4700-5p
- hsa-miR-4706
- hsa-miR-4723-5p
- hsa-miR-4728-5p
- hsa-miR-4730
- hsa-miR-4749-5p
- hsa-miR-5008-5p
- hsa-miR-5010-5p
- hsa-miR-514a-5p
- hsa-miR-5591-5p
- hsa-miR-5698
- hsa-miR-625-5p
- hsa-miR-637
- hsa-miR-663a
- hsa-miR-6726-5p
- hsa-miR-6768-5p
- hsa-miR-6770-3p
- hsa-miR-6777-5p
- hsa-miR-6784-5p
- hsa-miR-6785-5p
- hsa-miR-6787-5p
- hsa-miR-6825-5p
- hsa-miR-6851-3p
- hsa-miR-6856-3p
- hsa-miR-6870-5p
- hsa-miR-6883-5p
- hsa-miR-6889-5p
- hsa-miR-7111-5p
- hsa-miR-7155-5p
- hsa-miR-7160-3p
- hsa-miR-8072
- hsa-miR-8089
- hsa-miR-920
- hsa-miR-939-5p
